Organism: Homo sapiens
Source: Harmonizome
curated annotations of genes with biological processes

## positive regulation of hepatic stellate cell activation
Any process that activates or increases the frequency, rate or extent of hepatic stellate cell activation. (Gene Ontology, GO_2000491)
Genes: LEP, RPS6KA1

## mrna cleavage involved in gene silencing by sirna
Genes: AGO1, AGO2, AGO3, AGO4

## intrinsic apoptotic signaling pathway in response to osmotic stress
A series of molecular signals in which an intracellular signal is conveyed to trigger the apoptotic death of a cell. The pathway is induced in response to changes in intracellular ion homeostasis, and ends when the execution phase of apoptosis is triggered. (Gene Ontology, GO_0008627)
Genes: SCN2A

## pigment metabolic process involved in developmental pigmentation
The chemical reactions and pathways involving biological pigments e.g. melanin, occurring as part of the development of an organ or organism. (Gene Ontology, GO_0043324)
Genes: AP3D1, GPR143, OCA2, TYR

## canonical wnt signaling pathway involved in osteoblast differentiation
The series of molecular signals initiated by binding of a Wnt protein to a frizzled family receptor on the surface of the target cell, followed by propagation of the signal via beta-catenin, and ending with a change in transcription of target genes involved in osteoblast differentiation. (Gene Ontology, GO_0044339)
Genes: FZD1, WNT3

## positive regulation of cellular response to x-ray
Any process that activates or increases the frequency, rate or extent of cellular response to X-ray. (Gene Ontology, GO_2000685)
Genes: HMGA2

## positive regulation of synaptic vesicle transport
Any process that activates or increases the frequency, rate or extent of synaptic vesicle transport. (Gene Ontology, GO_1902805)
Genes: NLGN1, SYNJ1, TOR1A, UNC13B

## detection of mechanical stimulus involved in equilibrioception
The series of events involved in equilibrioception in which a mechanical stimulus is received and converted into a molecular signal. During equilibrioception, mechanical stimuli may be in the form of input from pressure receptors or from the labyrinth system of the inner ears. (Gene Ontology, GO_0050973)
Genes: SOX2

## negative regulation of hepatocyte growth factor biosynthetic process
Any process that stops, prevents, or reduces the frequency, rate or extent of the chemical reactions and pathways resulting in the formation of hepatocyte growth factor. (Gene Ontology, GO_0048178)
Genes: INHBB

## 'de novo' nad biosynthetic process from tryptophan
The chemical reactions and pathways resulting in the formation of nicotinamide adenine dinucleotide (NAD), beginning with the synthesis of tryptophan from simpler precursors; biosynthesis may be of either the oxidized form, NAD, or the reduced form, NADH. (Gene Ontology, GO_0034354)
Genes: AFMID, HAAO, KMO, KYNU

## positive regulation of heterochromatin assembly
Any process that activates or increases the frequency, rate or extent of heterochromatin formation. (Gene Ontology, GO_0031453)
Genes: TPR

## regulation of kidney smooth muscle cell differentiation
Any process that modulates the frequency, rate or extent of kidney smooth muscle cell differentiation. (Gene Ontology, GO_2000356)
Genes: SHH

## positive regulation of inositol 1,4,5-trisphosphate-sensitive calcium-release channel activity
Any process that activates or increases the frequency, rate or extent of the activity of the inositol 1,4,5-trisphosphate-sensitive calcium-release channel. (Gene Ontology, GO_0031587)
Genes: HAP1, HTT, PKD2

## nuclear retention of pre-mrna with aberrant 3'-ends at the site of transcription
The process involved in retention of mRNAs that have incorrectly formed 3'-ends within the nucleus at the site of transcription. (Gene Ontology, GO_0071049)
Genes: EXOSC2, EXOSC3

## positive regulation by organism of programmed cell death in other organism involved in symbiotic interaction
Any process in which an organism activates, maintains or increases the frequency, rate or extent of programmed cell death in a second organism, where the two organisms are in a symbiotic interaction. (Gene Ontology, GO_0052330)
Genes: BAD, BCL2L11

## determination of left/right asymmetry in nervous system
The establishment of the nervous system with respect to the left and right halves. (Gene Ontology, GO_0035545)
Genes: ZIC3

## positive regulation of cell proliferation in bone marrow
A process that activates or increases the frequency, rate or extent of cell proliferation in the bone marrow. (Gene Ontology, GO_0071864)
Genes: LEF1, MEF2C

## multivesicular body sorting pathway
A vesicle-mediated transport process in which transmembrane proteins are ubiquitylated to facilitate their entry into luminal vesicles of multivesicular bodies (MVBs); upon subsequent fusion of MVBs with lysosomes or vacuoles, the cargo proteins are degraded. (Gene Ontology, GO_0071985)
Genes: CHMP5, MITD1, RAB27A, RAB27B, SYTL4, VTA1

## regulation of apoptotic dna fragmentation
Any process that modulates the frequency, rate or extent of apoptotic DNA fragmentation. (Gene Ontology, GO_1902510)
Genes: AIFM1, APAF1, BAX, CASP3, CIDEA, DFFA

## negative regulation of fibroblast growth factor receptor signaling pathway involved in ureteric bud formation
Any process that stops, prevents or reduces the frequency, rate or extent of fibroblast growth factor receptor signaling pathway involved in ureteric bud formation. (Gene Ontology, GO_2000703)
Genes: GATA3

## renin-angiotensin regulation of aldosterone production
The process in which an increase in active angiotensin stimulates the adrenal cortices to secrete aldosterone. (Gene Ontology, GO_0002018)
Genes: AGT, AGTR1, AGTR2, REN

## vascular endothelial growth factor production
The appearance of vascular endothelial growth factor production due to biosynthesis or secretion following a cellular stimulus, resulting in an increase in its intracellular or extracellular levels. (Gene Ontology, GO_0010573)
Genes: ADAMTS3, ADGRG1, HIF1A

## negative regulation of nodal signaling pathway
Any process that stops, prevents or reduces the frequency, rate or extent of nodal signaling pathway. (Gene Ontology, GO_1900108)
Genes: DACT2, DAND5

## regulation of intrinsic apoptotic signaling pathway in response to osmotic stress
Any process that modulates the frequency, rate or extent of intrinsic apoptotic signaling pathway in response to osmotic stress. (Gene Ontology, GO_1902218)
Genes: ARHGEF2, BDKRB2, EPO, YBX3

## positive regulation of endoplasmic reticulum tubular network organization
Any process that activates or increases the frequency, rate or extent of endoplasmic reticulum tubular network organization. (Gene Ontology, GO_1903373)
Genes: RAB3GAP1, RAB3GAP2

## regulation of renin secretion into blood stream
Any process that modulates the frequency, rate or extent of renin secretion into blood stream. (Gene Ontology, GO_1900133)
Genes: ADRB1, F2R, F2RL1, GJA5, OR51E2

## embryonic olfactory bulb interneuron precursor migration
The directed movement of individual interneuron precursors during the embryonic development of the olfactory bulb. (Gene Ontology, GO_0021831)
Genes: ARX, RAC1

## positive regulation of thyroid hormone generation
Any process that activates or increases the frequency, rate or extent of thyroid hormone generation. (Gene Ontology, GO_2000611)
Genes: GATA3, HPN, PAX8

## cerebral cortex radial glia guided migration
The radial migration of neuronal or glial precursor cells along radial glial cells during the development of the cerebral cortex. (Gene Ontology, GO_0021801)
Genes: ADGRG1, GLI3, RTN4

## positive regulation of delayed rectifier potassium channel activity
Any process that activates or increases the frequency, rate or extent of delayed rectifier potassium channel activity. (Gene Ontology, GO_1902261)
Genes: AKAP6, NOS1AP, NPPA, RNF207


Collection: GO Biological Process Annotations
